Relations of Homo sapiens P2RX4 in MSigDB transcription factor motif sets, through Pathway Commons

P2RX4 has its expression controlled by REPIN1; UBP1.